chromosome 1q21.1 deletion syndrome
Danio rerio, Alliance of Genome Resources disease annotations

A chromosomal deletion syndrome that has material basis in a contiguous deletion of the 1q21.1 region on chromosome 1 and is characterized by an increases the risk of delayed development, intellectual disability, physical abnormalities, and neurological and psychiatric problems.

Identifier: DOID:0060411
Synonyms: 1q21.1 contiguous gene deletion; 1q21.1 Deletion; 1q21.1 Microdeletion; 1q21.1 microdeletion syndrome; chromosome 1q21.1 deletion syndrome, 1.35-Mb
Parent terms: is a chromosomal deletion syndrome; is a Macrocephaly; is a Multiple Abnormalities
Evidence codes: IEA electronic annotation

Associated genes (1):
- zgc:77439 (zgc:77439): implicated via orthology, IEA based on Fmo2 (Dme)
